Organism: Mus musculus
Source: miEAA, miRWalk GO mature

microRNAs (21):
mmu-let-7b-5p mmu-miR-122-5p mmu-miR-124-3p mmu-miR-149-5p mmu-miR-15a-5p mmu-miR-17-5p mmu-miR-200a-3p mmu-miR-210-3p mmu-miR-26a-5p mmu-miR-297a-5p mmu-miR-29a-3p mmu-miR-29b-3p mmu-miR-30e-5p mmu-miR-324-3p mmu-miR-340-5p mmu-miR-34b-5p mmu-miR-362-5p mmu-miR-425-5p mmu-miR-758-3p mmu-miR-7b-5p mmu-miR-9-5p

microRNA set: GO0043588 skin development
